Phenotype: decreased retroperitoneal fat pad weight
Species: Mus musculus
Database: Mouse Genome Informatics, Mammalian Phenotype annotations of single-gene genotypes
Description: less than average weight of the encapsulated adipose tissue found on the dorsal side of the peritoneum
Identifier: MP:0009305
Synonyms: decreased retroperitoneal fat depot weight; reduced retroperitoneal fat depot weight; reduced retroperitoneal fat pad weight
Parent terms: is a abnormal retroperitoneal fat pad morphology

Genes whose perturbation gives this phenotype (25):
- Rcan2 (regulator of calcineurin 2): Rcan2<tm1Ypt>/Rcan2<tm1Ypt> PMID:21298050
- Nr1h4 (nuclear receptor subfamily 1, group H, member 4): Nr1h4<tm1.1Mbj>/Nr1h4<tm1.1Mbj> PMID:23700488
- Prcp (prolylcarboxypeptidase (angiotensinase C)): Prcp<Gt(KST302)Byg>/Prcp<Gt(KST302)Byg> PMID:19620781
- Coprs (coordinator of PRMT5, differentiation stimulator): Coprs<tm1.1Efab>/Coprs<tm1.1Efab> PMID:25681392
- Pparg (peroxisome proliferator activated receptor gamma): Pparg<tm1Yec>/Pparg<tm1Yec> PMID:15249658
- Arv1 (ARV1 homolog, fatty acid homeostasis modulator): Arv1<tm1.2Geno>/Arv1<tm1.2Geno> PMID:29491146
- Asap1 (ArfGAP with SH3 domain, ankyrin repeat and PH domain1): Asap1<Gt(RRS873)Byg>/Asap1<Gt(RRS873)Byg> PMID:31246957
- Npy6r (neuropeptide Y receptor Y6): Npy6r<tm1Hhzg>/Npy6r<tm1Hhzg> PMID:24411939
- Cidec (cell death-inducing DFFA-like effector c): Cidec<tm1Pli>/Cidec<tm1Pli> PMID:18682832
- Eif4ebp1 (eukaryotic translation initiation factor 4E binding protein 1): Eif4ebp1<tm1Nso>/Eif4ebp1<tm1Nso> PMID:11590436
- Mstn (myostatin): Mstn<tm1Sjl>/Mstn<tm1Sjl> PMID:11855847
- Gng3 (guanine nucleotide binding protein (G protein), gamma 3): Gng3<tm1.1Rbs>/Gng3<tm1.1Rbs> PMID:15314181
- Esrra (estrogen related receptor, alpha): Esrra<tm1Vgi>/Esrra<tm1Vgi> PMID:14585956
- Ccny (cyclin Y): Ccny<tm1.1Smoc>/Ccny<tm1.1Smoc> PMID:26161966
- Plin1 (perilipin 1): Plin1<tm1Cdl>/Plin1<tm1Cdl> PMID:11371650
- Rps6kb1 (ribosomal protein S6 kinase B1): Rps6kb1<tm1Nte>/Rps6kb1<tm1Nte> PMID:28178239
- Plvap (plasmalemma vesicle associated protein): Plvap<tm1.2Rvst>/Plvap<tm1.2Rvst> PMID:23237953
- Bscl2 (BSCL2 lipid droplet biogenesis associated, seipin): Bscl2<tm1.2Gliu>/Bscl2<tm1.2Gliu> PMID:21551454
- Npffr2 (neuropeptide FF receptor 2): Npffr2<tm1.1Hhzg>/Npffr2<tm1.1Hhzg> PMID:30413707
- Alkal2 (ALK and LTK ligand 2): Alkal2<tm1Schl>/Alkal2<tm1Schl> PMID:35412887; Alkal2<tm1a(EUCOMM)Hmgu>/Alkal2<tm1a(EUCOMM)Hmgu> PMID:35412887
- Slc27a5 (solute carrier family 27 (fatty acid transporter), member 5): Slc27a5<tm1Asta>/Slc27a5<tm1Asta> PMID:16618417
- Ppargc1a (peroxisome proliferative activated receptor, gamma, coactivator 1 alpha): Ppargc1a<tm1Aztc>/Ppargc1a<+>
- Gpam (glycerol-3-phosphate acyltransferase, mitochondrial): Gpam<tm1.1Dali>/Gpam<tm1.1Dali> PMID:18339309
- Npr3 (natriuretic peptide receptor 3): Npr3<tm1Unc>/Npr3<tm1Unc> PMID:22307324
- Adig (adipogenin): Adig<tm1.1(KOMP)Vlcg>/Adig<tm1.1(KOMP)Vlcg> PMID:33691105
